Organism: Mus musculus
Source: miEAA, GO Annotations indirect mature

microRNAs (131):
mmu-miR-466d-5p mmu-miR-30e-5p mmu-miR-466i-3p mmu-miR-295-3p mmu-miR-125b-5p mmu-miR-410-3p mmu-miR-669c-3p mmu-miR-302a-3p mmu-miR-666-3p mmu-miR-138-5p mmu-miR-467a-5p mmu-miR-3095-5p mmu-miR-3093-3p mmu-miR-297a-5p mmu-miR-503-5p mmu-miR-466i-5p mmu-miR-294-3p mmu-miR-3087-3p mmu-miR-3071-5p mmu-miR-466p-5p mmu-miR-3470b mmu-miR-7a-5p mmu-miR-149-5p mmu-miR-196b-5p mmu-miR-466q
mmu-miR-466l-3p mmu-miR-466a-3p mmu-miR-7025-5p mmu-miR-21a-5p mmu-miR-363-5p mmu-miR-322-5p mmu-miR-155-5p mmu-miR-495-3p mmu-miR-29b-3p mmu-miR-466m-3p mmu-miR-1981-5p mmu-miR-5101 mmu-miR-376a-3p mmu-miR-7018-5p mmu-miR-329-3p mmu-miR-297b-5p mmu-miR-204-5p mmu-miR-302b-3p mmu-miR-297b-3p mmu-miR-5119 mmu-miR-497a-5p mmu-miR-758-3p mmu-miR-466e-3p mmu-miR-381-3p mmu-miR-467f
mmu-miR-3110-5p mmu-miR-344e-3p mmu-miR-466l-5p mmu-miR-302d-3p mmu-miR-466o-3p mmu-miR-1187 mmu-miR-132-3p mmu-miR-590-3p mmu-miR-717 mmu-miR-5626-3p mmu-miR-539-3p mmu-miR-1839-5p mmu-miR-196a-5p mmu-miR-29c-3p mmu-miR-20a-5p mmu-miR-340-5p mmu-miR-223-3p mmu-miR-466k mmu-miR-466f-3p mmu-miR-1264-3p mmu-miR-511-3p mmu-miR-1198-5p mmu-miR-3474 mmu-miR-331-5p mmu-miR-377-3p
mmu-miR-297c-5p mmu-miR-5127 mmu-miR-23a-3p mmu-miR-105 mmu-miR-208a-5p mmu-miR-6998-3p mmu-let-7b-5p mmu-miR-3086-3p mmu-miR-15b-5p mmu-miR-672-3p mmu-miR-3095-3p mmu-miR-667-3p mmu-miR-873a-5p mmu-miR-1258-5p mmu-miR-27a-3p mmu-miR-125a-3p mmu-miR-25-3p mmu-miR-493-3p mmu-miR-26a-5p mmu-miR-1971 mmu-miR-24-3p mmu-miR-19b-3p mmu-miR-362-3p mmu-miR-150-5p mmu-miR-342-3p
mmu-miR-324-3p mmu-miR-9-5p mmu-miR-3113-5p mmu-miR-136-5p mmu-miR-16-5p mmu-miR-17-5p mmu-miR-541-5p mmu-miR-7b-5p mmu-miR-15a-5p mmu-miR-7220-5p mmu-miR-1907 mmu-miR-301b-3p mmu-miR-133a-3p mmu-miR-1192 mmu-miR-362-5p mmu-miR-466e-5p mmu-miR-3473c mmu-miR-669f-3p mmu-miR-466a-5p mmu-miR-344d-3p mmu-miR-1197-3p mmu-miR-182-5p mmu-miR-195a-5p mmu-miR-103-3p mmu-miR-3069-3p
mmu-miR-466d-3p mmu-miR-5125 mmu-miR-467g mmu-miR-291a-3p mmu-miR-425-5p mmu-miR-686

microRNA set: cellular response to UV (GO:0034644)
